Organism: Bos taurus
Source: Gene Ontology annotations
Aspect: molecular function
Evidence codes: IEA electronic annotation; ISS sequence or structural similarity

Genes annotated directly (1):
- ERO1A (endoplasmic reticulum oxidoreductase 1 alpha): enables, IEA; ISS

Genes annotated directly: enables, IEA (5):
- ERO1B (endoplasmic reticulum oxidoreductase 1 beta)
- GFER (growth factor, augmenter of liver regeneration)
- P4HB (prolyl 4-hydroxylase subunit beta)
- QSOX1
- QSOX2

GO term: thiol oxidase activity
Catalysis of the reaction: 2 R'C(R)SH + O2 = R'C(R)S-S(R)CR' + 2 H2O2.
Identifier: GO:0016972
Parent terms: is a disulfide oxidoreductase activity; is a oxidoreductase activity, acting on a sulfur group of donors, oxygen as acceptor
Child terms with annotated genes: flavin-dependent sulfhydryl oxidase activity (4)
